# ZC3H8 (zinc finger CCCH-type containing 8)

Organism: Homo sapiens
Source: ChEA3 tissue library, osteoblast
Content: genes co-expressed with the factor in samples of this tissue

Co-expressed genes (300):
ESF1, ZNF354B, OR1X1P, HINT3, CTB-159G17.3, RHBG, ZNF326, C9orf85, GPR82, TMBIM7P, CDH12, NSRP1, HLA-V, LRG1, OR4C3, RASSF3, CWC27, NET1, HMGN5, ACSL6, MARVELD3, CHCHD7, SIGLEC10, MAS1, PSMC3IP,
UPF3B, TCEANC2, CA14, IFT54, HYAL4, LCN8, DRC8, RP11-467J12.4, XKR9, CSF2RA, CABP4, GABRG3, LDHBP1, FAM153A, PCNPP2, C1orf115, TCEAL2, MS4A10, NECTIN4-AS1, MYT1L, USHBP1, FBXO48, ASPHD1, ZNF157, CCDC90B,
SEC14L3, HNRNPH3, IGHVII-30-43, KCNJ6, SMIM10L1, IGIP, TAF3, MOCS2, SYF2, ELOC, GDF11, H2BC26, BTBD17, GXYLT1, DNAAF1, IGHG1, SPIB, PIWIL3, COA8, MORN3, TATDN1, CTC-281F24.3, BPIFA2, TCF23, AC093826.1,
PSMG4, CCDC148, C22orf46P, CDHR4, SLC9A4, MEFV, OLA1P2, CTB-134H23.3, AC007347.1, UTP11, XKR4, C1orf210, RP11-58E21.1, CIMIP5, AC109486.1, RP11-2I17.1, SPACA6, WDR43, CTRC, AC092933.4, ARHGAP11A, FOXA2, SPATA21, CA11, GUCY2EP,
ANP32A, SLC5A5, CACNG8, POU2AF1, LLPH, ZRSR2, CCDC34, CREB3L3, PIGP, KBTBD12, MTRES1, PALM3, TCEAL3, RP11-814E24.1, RP11-231P20.2, MFAP1, RBM47, MYOZ3, AC131263.1, ZNF101, CCL5, DUX4L19, CEACAM22P, ALG14, EIF4E1B,
EFCAB11, CCDC88B, CASP16P, AL354828.2, DCX, RP11-566K19.12, SAP18, PAIP2B, SIAE, PRB1, FUT2, TAF15, BBLN, METAP2, GPATCH4, PRSS27, PRAMEF7, LRRC69, RND1, CMB9-22P13.1, RPL26, RAD51C, UQCRB, PDCD6IPP2, LAIR1,
EIF5B, ACKR2, AP4S1, PPIAL4G, FAM74A4, NUDT16, GRAP2, RP11-66N5.2, RAB13, WDR74, LIM2, HTR3E, AC005086.2, BORCS8, NME7, PCDHB1, UPB1, ZNF835, RNF20, HIRIP3, EPB41L4A, NSG1, GSG1L, RPL37, CDKL3,
DSCAML1, NSA2, GEMIN6, ZNF707, IKZF3, SLC25A21, VSIG1, TSR2, PABIR3, SLC11A1, MTURN, ZSWIM9, PKP4, NDUFAF6, MYO3B, PNLIPRP1, SSX2B, NFKBIB, RBM22P2, PLEKHA4, SCRT2, CRYBB2P1, HES2, AC073657.1, AC110926.4,
SPATA31D4, CCDC13, OARD1, SNRPF, ALDH1L1, AC007040.11, RP11-390M11.1, ADIPOQ, PIN4, MCMDC2, SREK1IP1, MTHFD2L, COX6C, MRPS18C, HTATSF1, VIL1, ARL5C, HMGB1P39, CENPB, FSD2, PDCD5, NDUFV3, MRPL42, C12orf60, SCIMP,
PCDH11Y, CCR4, NUDCD2, SYP, ATP5F1E, COX6B2, RPS12, PTCRA, ITGAX, TVP23C, SLC16A10, MYO1F, FBXW4, HSPE1, RPL7, RBM34, TSLIG1, CACNA1F, MITD1, BNIP3P37, ATP5IF1, RPS27L, TSLIG3C, AC243687.1, TRAK2,
SHC1P2, KIN, SEM1, ARHGAP45, CFAP92, PYHIN1, SELENOK, SUMO1, BCL2L2, SLIRP, SLC34A1, CEBPZ, SVOPL, IFT25, SNF8, RP11-492D6.3, MOGAT3, RIC3, DNAJC5B, RPS6P20, KIAA1210, TMA7, MAP3K13, SLC3A1, AGBL2,
SH2D3A, YWHAQP5, C22orf39, LCK, P2RX5-TAX1BP3, RWDD1, SH2D6, SAG, RPS19, ABHD12B, RP11-483E23.2, AC011380.8, CDH17, TUBD1, HNRNPA1L3, RPAIN, CYTH4, RRP8, ROPN1B, GOLGA6L9, ZNF3, NIBAN3, LIPT1, CYP4F11, RPL36AL
